Organism: Homo sapiens
Source: Enrichr library Rare Diseases GeneRIF Gene Lists
Set type: genes associated with a disease
Resource: https://www.ncbi.nlm.nih.gov/gene/about-generif

Genes (56):
ACTB ACTG1 ADAR AMH AR C1R C1S CDC42 CDC45 CDK13 CHD4 COL18A1 COL4A1 DGCR8 DHODH DROSHA FAT1 FBN1 FMR1 GNRH1 HSD11B1 ITPR1 KCNQ1 KIAA0586 LIG4
MAB21L2 NIPBL NR2E3 NRL ORC1 PAX6 PCNT PLK4 PLOD3 PRKD1 PUF60 RAB18 RAB3GAP1 RAB3GAP2 RAC1 SATB2 SMC1A SMCHD1 SMOC1 SOX2 SOX9 STAC3 TAC1 TBC1D20 TRAIP
TRH WDR35 WT1 XRCC4 ZMYND10 ZNF469

Gene list: Edinburgh malformation syndrome
